Cell type: Myeloid dendritic cell, Salivary gland
Species: Homo sapiens
Database: CellMarker 2.0
Cell Ontology: CL:0000782
Papers: The differential immune responses to COVID-22 in peripheral and lung revealed by single-cell RNA sequencing. Cell discovery 2020 (PMID 33101705)
Tissue: Salivary gland
Condition: normal

Marker genes (1):
- CD1C (CD1c molecule): experiment (PMID 33101705)
